Organism: Rattus norvegicus
Source: TransmiR v3, literature

Repressed microRNAs (5):
- rno-mir-138-1: PMID 26820676
- rno-mir-296: PMID 26820676
- rno-mir-32: trigeminal ganglion, ChIP, Luciferase reporter assay; PMID 35353623
- rno-mir-34c: PMID 26820676
- rno-mir-494: PMID 26820676

Transcription factor: Nr3c1 (nuclear receptor subfamily 3, group C, member 1)
